Noonan-like syndrome with loose anagen hair
Homo sapiens, Enrichr library Rare Diseases AutoRIF ARCHS4 Predictions

Set type: genes associated with a disease
Resource: https://amp.pharm.mssm.edu/geneshot/

Genes (200):
FUBP3, UBR5, HECTD1, MTOR, CDC42BPB, ERBIN, UBR4, CUL3, BPNT2, UGGT1, IFFO2, CKAP5, TAOK1, LCE2C, PDCD6IP, RCOR1, SACS, PURB, NCKAP1, SPCS3, HERC1, ACTR2, NUP98, PANK3, TMOD3,
TRIP12, WDR26, MTPN, CTNND1, BMP2K, ECPAS, PDS5A, PPP4R3A, ESYT2, ARPP19, DMXL1, ARHGAP35, HUWE1, CRYBG3, BLTP2, CAPRIN1, CERS3, NIN, ADIPOR2, TNPO1, MIB1, TNKS2, CANX, OSBPL8, LRPPRC,
ARFGEF1, WNK1, MACF1, OPA1, TASOR2, TEAD1, ZNF664, CAST, SERPINB12, OXSR1, ICE1, USP32, ETF1, ATP11B, NOP9, LNPEP, POF1B, GSK3B, CD2AP, MAP3K2, STK24, SLK, KTN1, DST, ABCA12,
IGF2R, WFDC5, ELK4, RNF169, CSDE1, KIF5B, ZDHHC20, SP3, NOTCH2, ZC3H11A, UBP1, ANO6, USP12, TRAPPC10, KRT1, VPS13D, ZFP91, AHNAK, SMG1, AHCTF1, UHMK1, MAPK1, PERP, FEM1B, NUP153,
FLG, HTT, AP1G1, HNRNPU, FLG2, MED13L, SETD7, AGFG1, ASXL2, UBR3, PCNX1, EFR3A, RANBP2, IPO7, XPOT, PICALM, HIPK3, TRRAP, ARFGEF2, TM9SF3, UBE3C, PTAR1, ANKRD17, KRTDAP, GNA13,
PRPF8, PRKDC, LY6G6C, FAM120A, PAFAH1B1, NSD1, EIF4B, DNAJC13, RAD23B, WDFY3, KPLCE, USP34, WAPL, AFF4, DICER1, DIP2B, CDSN, KDM3B, ATP13A3, TCF20, KDM7A, RIC1, NUP58, NFAT5, FAM168B,
IQGAP1, PTBP3, ITPRID2, BTBD1, NR2C2, USP24, BIRC6, TJP1, CNOT1, LORICRIN, UBQLN1, SPTBN1, BLTP1, STRN, OSBP, PTPN11, SPOPL, GNG12, DYNC1H1, ARHGEF12, LCE6A, BPIFC, KPRP, LCE2D, KPNB1,
KDM5C, HIPK1, MYCBP2, SOS2, NUFIP2, DSC3, LCE1E, LCE2B, TRIO, PPP3R1, NUP205, SP1, HDLBP, KPNA4, ZDHHC5, CDC50A, CLTC, RALGAPB, KIF13A, RC3H2, MED13, DDX17, XPO1, SUPT6H, LCE1C
